iModulon: TagR1 iModulon
Species: Pseudomonas aeruginosa PAO1
Database: iModulonDB, dataset precise411
Regulator: TagR1
Function: H1-Type VI secretion system
Category: Secretion System
Overlap with the known regulon: precision 17%, recall 100%
Method: independent component analysis of an RNA expression compendium
Expression variance explained: 1.14%

Member genes:
- PA0040: hypothetical protein [Intracellular trafficking, secretion, and vesicular transport]
- PA0041: hemagglutinin [Intracellular trafficking, secretion, and vesicular transport]
- PA0045: hypothetical protein [Cell wall/membrane/envelope biogenesis]
- PA0046: hypothetical protein [Function unknown]
- PA0047: hypothetical protein [Function unknown]
- PA0050: hypothetical protein
- PA0070: hypothetical protein [Function unknown]
- tagR2 (PA0071): hypothetical protein [Function unknown]
- PA0072: hypothetical protein [Defense mechanisms]
- PA0073: ABC transporter ATP-binding protein [Defense mechanisms]
- ppkA (PA0074): serine/threonine protein kinase PpkA [Transcription]
- pppA (PA0075): serine/threonine phosphatase [Signal transduction mechanisms]
- PA0076: hypothetical protein [Function unknown]
- icmF1 (PA0077): type VI secretion protein IcmF [Function unknown]
- PA0078: hypothetical protein [Cell motility]
- PA0079: hypothetical protein [Function unknown]
- PA0080: hypothetical protein [Function unknown]
- fha1 (PA0081): Fha domain-containing protein [Signal transduction mechanisms]
- PA0082: hypothetical protein [Function unknown]
- PA0083: hypothetical protein [Function unknown]
- PA0084: hypothetical protein [Function unknown]
- hcp1 (PA0085): protein secretion apparatus assembly protein [Function unknown]
- PA0086: hypothetical protein [Function unknown]
- PA0087: hypothetical protein [Function unknown]
- PA0088: hypothetical protein [Function unknown]
- PA0089: hypothetical protein [Function unknown]
- clpV1 (PA0090): secretion protein ClpV1 [Post-translational modification, protein turnover,and chaperones]
- vgrG1 (PA0091): type VI secretion system protein VgrG [Function unknown]
- PA0092: hypothetical protein
- PA0093: hypothetical protein [Function unknown]
- PA0094: hypothetical protein [Function unknown]
- PA0095: hypothetical protein [Intracellular trafficking, secretion, and vesicular transport]
- PA0096: hypothetical protein
- PA0097: hypothetical protein [Function unknown]
- PA0098: 3-oxoacyl-ACP synthase [Cell wall/membrane/envelope biogenesis]
- PA0099: hypothetical protein [Transcription]
- PA0100: hypothetical protein [Function unknown]
- PA0101: hypothetical protein [Energy production and conversion]
- PA0126: hypothetical protein
- PA0261: hypothetical protein
- PA0262: hypothetical protein [Function unknown]
- PA0277: hypothetical protein [Post-translational modification, protein turnover,and chaperones]
- creD (PA0465): hypothetical protein [Defense mechanisms]
- PA0466: hypothetical protein
- PA0563: hypothetical protein [Function unknown]
- PA0855: hypothetical protein [Carbohydrate transport and metabolism]
- PA0989: hypothetical protein
- PA1068: heat shock protein [Post-translational modification, protein turnover,and chaperones]
- PA1069: hypothetical protein [Post-translational modification, protein turnover,and chaperones]
- PA1369: hypothetical protein
- PA1395: hypothetical protein
- PA1396: two-component sensor [Signal transduction mechanisms]
- PA1451: hypothetical protein [Function unknown]
- PA1511: hypothetical protein [Function unknown]
- PA1639: hypothetical protein [Function unknown]
- PA1657: hypothetical protein [Function unknown]
- PA1658: hypothetical protein [Function unknown]
- PA1659: hypothetical protein [Function unknown]
- PA1791: hypothetical protein [Post-translational modification, protein turnover,and chaperones]
- PA1844: hypothetical protein
- PA1845: hypothetical protein
- PA2205: hypothetical protein
- PA2376: transcriptional regulator [Transcription]
- PA2450: hypothetical protein [Post-translational modification, protein turnover,and chaperones]
- PA2455: hypothetical protein [Function unknown]
- PA2464: hypothetical protein
- PA2503: hypothetical protein
- PA2536: phosphatidate cytidylyltransferase [Function unknown]
- PA2537: acyltransferase [Lipid transport and metabolism]
- PA2538: hypothetical protein
- PA2539: hypothetical protein [Lipid transport and metabolism]
- PA2540: hypothetical protein [Lipid transport and metabolism]
- PA2541: CDP-alcohol phosphatidyltransferase [Lipid transport and metabolism]
- PA2560: hypothetical protein
- PA2581: hypothetical protein
- PA2683: serine/threonine dehydratase [Amino acid transport and metabolism]
- PA2684: hypothetical protein [Cell wall/membrane/envelope biogenesis]
- PA2685: hypothetical protein [Cell wall/membrane/envelope biogenesis]
- PA2702: hypothetical protein
- PA2703: hypothetical protein
- PA2725: chaperone [Post-translational modification, protein turnover,and chaperones]
- PA2726: radical activating enzyme [Post-translational modification, protein turnover,and chaperones]
- PA2729: hypothetical protein
- PA2773: hypothetical protein [Function unknown]
- PA2774: hypothetical protein
- PA2775: hypothetical protein [Function unknown]
- PA2791: hypothetical protein
- PA2792: hypothetical protein
- PA2793: hypothetical protein
- PA3021: hypothetical protein [Function unknown]
- PA3483: hypothetical protein [Function unknown]
- PA3484: hypothetical protein
- PA3485: hypothetical protein
- PA3661: hypothetical protein
- PA3716: hypothetical protein [Amino acid transport and metabolism]
- PA3727: hypothetical protein [Lipid transport and metabolism]
- PA3728: hypothetical protein [Transcription]
- PA3729: hypothetical protein [Function unknown]
- PA3730: hypothetical protein
- PA3731: hypothetical protein [Transcription]
- PA3732: hypothetical protein [Function unknown]
- PA3850: hypothetical protein
- PA3905: hypothetical protein [Function unknown]
- PA3906: hypothetical protein
- PA3907: hypothetical protein [Function unknown]
- PA3908: hypothetical protein [Function unknown]
- PA3965: transcriptional regulator [Transcription]
- PA4317: hypothetical protein [Function unknown]
- PA4318: hypothetical protein [Function unknown]
- PA4319: hypothetical protein [Function unknown]
- PA4320: hypothetical protein [Function unknown]
- PA4321: hypothetical protein [Cell wall/membrane/envelope biogenesis]
- PA4322: hypothetical protein [Function unknown]
- PA4323: hypothetical protein [Function unknown]
- PA4487: hypothetical protein [Function unknown]
- PA4488: hypothetical protein [Function unknown]
- PA4489: hypothetical protein [Function unknown]
- PA4490: hypothetical protein [Function unknown]
- PA4491: hypothetical protein [Function unknown]
- PA4492: hypothetical protein [Function unknown]
- PA4580: hypothetical protein [Post-translational modification, protein turnover,and chaperones]
- PA4677: hypothetical protein [Amino acid transport and metabolism]
- PA5033: hypothetical protein
- PA5113: hypothetical protein [Function unknown]
- PA5114: hypothetical protein [Function unknown]
- PA5136: hypothetical protein
- PA5441: hypothetical protein [Function unknown]
